AC115727.1
Mus musculus, miEAA, NPInter precursor

microRNAs (3):
mmu-mir-148a, mmu-mir-148b, mmu-mir-152
